Organism: Mus musculus
Source: Enrichr library Allen Brain Atlas 10x scRNA 2021
Set type: marker genes of a cell type
Resource: https://portal.brain-map.org/

Up-regulated or higher (50):
A330102I10Rik, Abi3bp, Acvr2a, Adamts17, Adcy10, Aff2, Apaf1, Blcap, Chic2, Cpa6, Cstf2, Fmn1, Foxo1, Gm40841, Gpr88, Gprin1, Htr1a, Ing1, Ipo11, Itga8, Jakmip3, Jun, Klhdc1, Lcorl, Lhx2,
Lrrn1, Mamld1, Map2k6, Mapk3, Mtfp1, Prr36, Ranbp17, Ranbp9, Rasa3, Rmnd5a, Sdc3, Senp7, Sesn1, Sestd1, Slc16a7, Socs2, Sox4, Syt10, Tcerg1l, Tmed7, Tmem158, Tnks, Ube2e3, Ypel1, Zfp704

Down-regulated or lower (8):
Sik3 Arhgap26 Lrp1b Cacnb2 Thrb Efhd2 Lrrtm4 Chrm3

Set: Mouse 152 L2 IT ENTm
